# coloboma

Organism: Mus musculus (genes given as human orthologs)
Source: Harmonizome dataset MPO Gene-Phenotype Associations
Set type: phenotype
Association: gene-phenotype associations from phenotyping studies of knockout mice
Measurement: association by various assays depending on phenotype

An eye disease characterized by missing pieces of tissue in structures that form the eye, such as the iris, retina, choroid or optic disc. (Human Disease Ontology, DOID_12270)

Genes (24):
ARHGAP35 CITED2 FREM1 GAS1 GLCE GRHL2 HS2ST1 IFT88 JAG1 KDM2B LRP6 MITF MYO10 NDST1 PAX2 PAX6 PHACTR4 PIGN RPL24 RPS7 RYBP SMOC1 VAX1 VAX2

Link: http://www.informatics.jax.org/searches/Phat.cgi?id=MP:0005262
